microRNA set: CAPRIN1
Species: Homo sapiens
Database: miEAA, NPInter precursor

microRNAs (3):
hsa-mir-222 hsa-mir-122 hsa-mir-1296
